Organism: Sus scrofa
Source: Gene Ontology annotations
Aspect: biological process
Evidence codes: IEA electronic annotation

Genes annotated directly (1):
- FOXJ1 (forkhead box J1): involved in, IEA

GO term: metanephric part of ureteric bud development
The development of the portion of the ureteric bud tube that contributes to the morphogenesis of the metanephros.
Identifier: GO:0035502
Parent terms: is a tube development; is a animal gross anatomical part developmental process; part of ureteric bud development; part of metanephros morphogenesis
